Organism: Canis lupus familiaris
Source: Gene Ontology annotations
Aspect: molecular function
Evidence codes: IBA biological aspect of ancestor; IEA electronic annotation

Genes annotated directly (1):
- DGCR8 (DGCR8 microprocessor complex subunit): enables, IBA; IEA

Genes annotated directly: enables, IEA (6):
DDX5, DROSHA, PUS10, SRF, SRSF3, STAT3

GO term: primary miRNA binding
Binding to a primary microRNA (pri-miRNA) transcript, an RNA molecule that is processed into a short hairpin-shaped structure called a pre-miRNA and finally into a functional miRNA. Both double-stranded and single-stranded regions of a pri-miRNA are required for binding.
Identifier: GO:0070878
Synonyms: pri-miRNA binding; primary microRNA binding
Parent terms: is a RNA binding
